Transcription factor: ZBED1 (zinc finger BED-type containing 1) (part 1 of 2)
Species: Homo sapiens
Database: TFLink, small- and large-scale evidence

Targets (5198):
CERS5, ETV2, MTCH1, SLC25A1, CDK6, UBR3, FPGT, CDV3, PXMP2, KHDRBS1, PRDM10, IRF2BP2, NCOA3, FAM13A, ZNF655, TIPARP, XKR9, FBXL18, CMPK1, SRRM3, PIGG, BOLA1, SLC10A3, UROD, ATG12,
PIPOX, ITFG2, ZFYVE16, EHMT1, ZBTB47, BICRA, HAND2, RSAD2, BAZ1B, LSR, ZNF75A, RLF, ZNF35, LRCH3, CHD2, BBS10, TMEM50B, EFHB, ARHGEF12, NIP7, VSIR, ARF1, SEC24C, SPRY2, ZEB1,
CLDN6, FBXO4, MAGEB2, PIGN, CAMK2D, DLX1, RPF1, AARSD1, GNG3, SLC25A10, YPEL1, UHMK1, TTC13, NDUFB5, UBR1, VPS25, ACD, DIP2A, SYCE3, BCKDK, CBY2, MRPS6, CPSF3, CYB5R4, CC2D1B,
KHDC4, NOP58, EXOSC6, POPDC2, RSRP1, BHLHE40, RNF34, PIN1, BKGD, RPS19, NR2C2AP, SZT2, RAD9B, ITSN1, SLC25A3, ANKFY1, KIF27, ATPSCKMT, ISLR2, TPR, ANKRD26, SNRPE, SLBP, RBM17, COTL1,
ACTN1, TAF4, TMOD3, CCDC102A, RNF43, GSTCD, TRAFD1, PAF1, TRMT2A, KAZALD1, IGHJ4, HSD3B7, CD99L2, MARCHF3, KNOP1, CCDC90B, RPL3, MPV17, C17orf113, TMC8, BPHL, SERBP1, ABHD15, HSPD1, FHL2,
HBA1, PARP16, PHAX, NUSAP1, DYNLL1, NIFK, CIPC, TTC33, SLC25A16, LILRB1, EXOSC3, TSC22D4, H2BC3, MARK3, TRAPPC2, RNF103, CMC4, EIF4EBP2, NCBP3, STRN3, THAP5, C21orf91, ZSCAN32, RELT, SCRIB,
TBL1X, SLC38A12, TRIM31, P2RX1, ATAD2, HMMR, RRM2, MAPDA, BRD3, ZNF503, ZSCAN9, SHCBP1, SLIRP, REL, AGPS, MARCHF2, ABCD3, HMGN4, MANF, TMEM187, BLOC1S1, CBFB, DESI1, PA2G4, DNAAF5,
AKIRIN1, ORC2, TBCE, NDUFV2, ADGRA2, PSMA7, PRKCQ, GGNBP2, MAP2K7, GTPBP3, LDLR, MAPK8IP2, NCF2, GATC, BLOC1S5-TXNDC5, IFIT3, DTHD1, ZNF627, TMEM101, H2BC17, ADGRE3, SKIL, TRAJ45, FUCA2, EFHC2,
HSBP1L1, GALK2, YY1, RPSA, SLC25A4, INTS5, ENTR1, JPT1, MACROH2A1, VRK3, NUDT5, HSPA1A, TMEM263, KMT2C, COG4, VPS26C, PIP4K2B, NUF2, ADO, SMG7, MGST3, CRIPAK, MICU3, SRSF3, SERPINB9,
RPL17-C18orf32, MAP4, THADA, XPO7, UBE3B, ZNF517, BCR, CASP10, GCAT, CAB39L, MFAP4, CEBPZ, COMT, C1orf52, MRPL11, ATG4D, KCNJ6, TNC, ANKRD33B, TNFSF9, ZNF275, RAD9A, IRX5, MSTO1, EMC8,
TAF1, CRELD1, PPAN, SETD9, SNX29, STARD4, GZF1, TTC14, PPP6R1, ATR, GPX4, CUEDC2, RPRD1A, RAB23, PPP2CB, NFE2L2, SMARCC1, VPS16, MRPL33, SAAL1, RPP14, HERC4, SACK1A, PSMA4, NUP214,
DSCR8, IFNGR1, MMUT, BAG4, PYCR3, CLDND1, MCRIP2, TLR1, KLRK1, PIERCE2, H2BC21, GIPC2, RPAP1, STYXL1, FRA10AC1, GTF2I, KISS1R, CITED2, PBK, NFATC2, PNRC2, ZNF41, LYRM2, MAPKAPK5, PGAM2,
LLGL2, SPAG5, TICAM1, SRCIN1, ZNF628, DENND2D, RFC2, SRSF1, PRP4K, CCS, FKBP2, CNOT3, APTX, USE1, LYSMD1, ARL5A, TOP3B, EP400, DHRSX, EXOC5, STX10, NCBP2AS2, ANAPC15, PTCD1, LRRCC1,
ABITRAM, GATAD1, ZNF181, MYL12B, PTPN12, ARID4B, GORASP2, CCDC7, PEA15, WDR74, PPP1R2, SORL1, GALR2, CLEC17A, CABYR, KBTBD4, ATF2, ATF1, BCAT2, TRAK2, PIK3R1, APOE, COL9A3, TNIP1, AHCYL2,
NFKBID, MRPS18B, ETV6, BRF2, KCNJ10, CEP95, SMG8, TCEA1, FAM193A, KDELR2, DDX50, GSTO2, MGAT5, MCUR1, SYNC, GZMM, TRMT10C, METTL13, ARHGAP11B, GRB2, LEPROTL1, NUDT3, UFD1, B4GALT6, ARL2BP,
NUDCD3, FBXW2, ATP23, NAT9, CAB39, PRKAB1, RIF1, SMS, ARMC1, SLX9, IGLV3-21, ANXA4, CDKN1C, TBC1D13, BTK, FYRD1, POLRMT, TMEM128, GPN3, STRN, POLE3, CUL7, LDLRAD4, NRTN, EXOSC4,
C2orf76, HCCS, MAST1, CMTR1, SCRT1, FAM107B, YAE1, PMCH, ZNF160, COX19, HDLBP, PHF13, ANP32B, RGS9, PRR7, NR3C1, HSPA1B, GBA1, RBM15B, ATP5PO, MICU1, DSCR4, FSD2, BAIAP2, CLNS1A,
ZNF622, GPNMB, BROX, DCXR, SLC2A3, DEAF1, PSMG4, CHURC1-FNTB, RANBP9, N4BP2, DIDO1, CR2, DCTN6, TSLIG3B, TCF19, NDUFAF6, AJUBA, UBE2H, ZBTB40, BRAP, PDXK, CENPO, BAG2, TIGD5, ZNF197,
TAOK2, RPL9, CCL15-CCL14, MAD1L1, GNAI3, C8orf88, STEAP1B, CHAF1B, LBHD1, EXOC7, RGL1, PCBP2, IPO9, TUBB, SPATA2, ZNF692, HLA-DMA, PSMC2, PIGC, ELAC2, REXO1, C3orf86P, H1-10, HCFC1, AZI2,
OSGEP, CNTRL, SPTBN5, NDUFA10, TEFM, NSUN6, MOSPD1, BRK1, AUP1, CTSZ, GAB1, KCNC3, ADAP2, NDUFA9, ZNF709, GDI2, VPS37B, SYPL1, ZAR1L, APPBP2, PREB, BORCS5, NMRK1, WDR48, NPDC1,
HPCAL1, LIAS, FXYD7, SOAT1, ARRB2, PNLDC1, RPL35, SH3BGRL2, WIPI2, TAF15, ZNF142, CDKN2C, FSIP1, MRPL44, NUP37, H2AC1, TCAP, CARMIL2, MRPS24, RHOC, TOMM40, NELFB, KLF3, VPS13D, ZBTB33,
MAPK1IP1L, HSPB1, SNX5, EXOSC10, PIKFYVE, DCP1A, SNAI3, CCDC62, ETFA, USP40, COMMD3, YTHDF3, PSMC3IP, BAP18, BBLN, MCCD1, CD2AP, GPR88, TAF7, AFF4, H1-5, GALC, H2AC11, MYO6, SAC3D1,
PRDX2, NCLN, ARHGDIB, FOXO6, CAMKMT, GEMIN6, STX16, EGR3, TNFRSF6B, ZNF668, SPAST, CCDC134, NME1, KLF16, ZBTB37, CBX4, CNOT6, RXFP4, NCF4, IFT80, ARFGEF1, FADS1, OXA1L, MRPS26, PHF21A,
RARS1, SYTL3, RSL1D1, HEXD, DAZAP1, PPIH, SMIM10L1, KIN, PIP5KL1, TEN1, CDK2, NSMCE1, KBTBD7, ANKIB1, TRMT44, BUD23, MAP3K7, PSMC1, GAR1, CCNB2, TMEM203, SNAPC5, MCF2L2, LRP6, MBNL1,
MCPH1, METTL18, RGS1, SDE2, GPR183, SLTM, SELPLG, TINF2, MYH10, PLIN3, UQCC5, CCDC25, RFWD3, TDP2, FGD6, TRAPPC6A, LUZP1, TMBIM4, MED9, EGR1, PPME1, SOCS3, GID8, ZNF654, CLIC1,
PPP1R10, ZBED4, TCF7, DDX55, KLHL24, PTCD2, FDX2, ZNF25, RABEP1, BMF, FBXO45, THAP9, ZNF195, BRAF, DAP, RABIF, YWHAQ, DBF4, SNX30, NCDN, MED23, BCAS4, INSIG1, TTC32, NCOA4,
LTAP1, HIP1, PEDS1-UBE2V1, EEF1A1, NYAP1, CCNE1, GTSF1, THG1L, USP28, TMEM129, KIF18A, DZIP3, WDFY1, MRPS23, DPM1, TBC1D4, DDX18, XYLT2, PPIL4, NFKBIZ, SLC17A7, IL21R, FBXO34, PKN1, TYMP,
LRWD1, AHSA2P, LPCAT4, GOLM2, SCAF1, XRN2, SHFL, NR2C2, GLB1, ABHD16A, RSBN1, NEUROG2, TMEM186, NDUFAF7, MROH6, TMEM181, IFT46, THOP1, ARHGEF11, RPA3, ARMC10, RBM12, SCAND3, POP1, EIF3J,
C18orf32, EPB41L4B, RIC1, PEX13, SREBF2, PRR22, PAFAH2, PRKRIP1, ZZZ3, ESRRA, RAD17, ALKBH2, ZFP62, H3-3A, BUB1, E2F2, CCDC91, RMDN1, HNRNPUL2, DGUOK, CNOT2, C12orf57, JADE3, ZNF425, DOK2,
TAFAZZIN, FOLR3, TRIM38, TMSB10, TOR1B, BYSL, RAB3IL1, ZNF816, SLC44A1, CKS2, SPHK2, ZNF77, STK32C, ITGAE, SH2D4B, STXBP1, MED1, TBC1D22A, ZNF592, PSMB8, DR1, RPL22L1, LENG8, GPATCH4, NADK,
PPM1L, PSMD6, METTL2B, NDEL1, ENPP3, NFKB2, RPAIN, ZBTB35, TRAK1, IQGAP2, BRCA1, CCL22, ZDHHC3, CDK9, VPS11, TATDN1, SON, REEP6, MTRES1, THOC1, DNM1, BIRC3, RNF225, SLC12A2, INTS2,
MTMR10, KLF10, ZNF391, COIL, PPP5D1P, TRAJ42, MFGE8, RPGR, COX18, NFX1, ZCCHC4, SGO2, CDH17, PSME3IP1, GOLPH3, SCIMP, KRT10-AS1, TMEM106B, PARN, CALM1, PIH1D1, PURG, CNIH1, UBC, SLC38A1,
CAMTA2, GTPBP2, IST1, DYNLT4, ZNF280A, ESD, CNBP, IER2, SFSWAP, R3HDM4, DNAJC14, P2RY11, ACADM, ST7L, VPS36, GINS1, ADGRG1, TTYH2, HECTD3, CHD8, TMEM247, PPP4R3A, HRH3, MRPL55, ATP5MK,
ZNF786, C8G, YIF1B, MRPL20, LSM7, ENGASE, GPAA1, WDR75, USHBP1, CBLL1, NIBAN3, ABHD3, NGLY1, LIG4, MBTPS1, PELI1, PPM1M, UBALD2, SCAMP5, EREG, PRPSAP1, C1orf174, IDI1, HNRNPA0, TAF5L,
ZNF669, DALRD3, ALKBH1, VCPKMT, CAMSAP1, HES1, GLUL, RHBDD2, MVK, HLA-DRA, SENP1, CDKAL1, BCL2L1, TMEM44, CASP2, ZNF75D, PFKFB1, PVALEF, CAPZB, ANAPC16, DHX9, PAXBP1, LSG1, BCLAF1, TTI1,
TLNRD1, UBE2J1, CCNB1IP1, FAM228B, USP20, RBM34, HTT, C5orf34, FPGS, RECQL4, TPM3, RPL28, MYLK4, PBX2, EMC6, SNRPB2, PDE4D, HDDC3, EZR, CKAP2, IRF6, FHL3, SYAP1, ZBTB20, RCC1,
SPPL2A, TBK1, VASN, ANPEP, PHF24, CRLF2, CFL1, TIMM10B, PRKACB, UBL7, EIPR1, VEZT, LDHB, MTIF2, PWWP3A, ACOT8, SLC39A6, RAB5A, UBXN10, QSER1, SLC6A6, PDE1B, SMPD1, MAPK8IP3, VWA7,
AMZ2, UBXN7, MIF4GD, PSMB7, CHAF1A, STEEP1, TEX261, LSM8, CCNC, MKRN2, BATF, UBE2E3, G6PC3, LYSMD3, GEMIN7, RAC3, GARRE1, SUGCT, RNF141, TNFRSF10D, MCMBP, CPSF7, C1orf21, COMMD3-BMI1, PSME4,
FAM241B, KDM1A, NCK1, PTPN6, MINDY2, ITGAV, STOM, UBE2R2, CARHSP1, MPP1, SP110, NRAS, GNGT2, RBM42, TXNDC11, WWC2, HIKESHI, MTERF1, GLI4, ANKMY2, MAPK3, AFDN, JRKL, RNF217, CCDC43,
NR1H2, ANKS1A, RCSD1, CYSRT1, ZKSCAN3, NAF1, DGKQ, XRCC6, PRMT9, MOB1B, RPS6, LRRC23, C6orf89, MTDH, IL4I1, THUMPD3, NANOS3, RPTOR, LTO1, AP4B1, NADK2, SIRT1, HADHA, EP300, SQSTM1,
WDR45, DYNLT2, PLEKHO2, GOT1, IGLV9-49, DENND1A, POMK, KLHL21, JUP, ENOSF1, WEE1, GLCCI1, MRTO4, SNX14, MTFR2, GFPT1, PHF1, ZNF740, MFAP3L, NR4A3, RMI1, ATF3, ZNF497, ABHD11, REV1,
LRRC3C, CDC34, SCFD1, IRF2BPL, CLK1, NEGR1, HNRNPR, TTC27, AGPAT5, SYNGR1, CIAO1, EPC1, GCC2, RHOT2, HNRNPD, PAIP1, TAOK1, FBXL12, GRAMD2A, RAB30, NDUFV1, KATNBL1, NOC3L, ANKRD10, PGK1,
RWDD2B, VEZF1, ARL2-SNX15, UNC50, CSNK1A1, RPL27A, ASCC3, P4HA1, LOC645967, TRAJ11, LCMT2, H2BC15, CXCR3, BIRC2, RPS16, DCAF16, ANP32E, TNPO3, MITD1, FAM227B, EDF1, TGS1, NCAPH2, TUBA4A, RIPK1,
SPMAP2L, YWHAZ, NUP153, PIK3CB, HEMK2, IARS1, ROR2, DEPP1, GM2A, DUSP22, PCBP4, ANAPC2, ZBTB12, GAA, FBXL17, CRKL, TRAC, SND1, TYK2, CDCA7, RWDD3, LRRC57, EIF3A, CFL2, NID1,
METAP1, WDR18, AFF3, GTF2H4, CDAN1, IMP4, ZNF609, CPEB4, APLP2, IGHJ5, IL17RA, MED20, ACTG1, SNRNP70, TRIP6, SGSM2, SLC9A9, ABHD8, ODC1, HMGN2, CCNG1, MCAT, CTRB1, MRPL27, PDCD1LG2,
TBX6, CHPT1, GRAP2, TRAJ35, ZBTB7A, GGCT, TRAPPC14, TOMM22, TRPC4AP, POM121C, STEAP3, DBP, ASTL, FZD4, PPP2R5E, SLC38A2, SLC7A6OS, REV3L, SYNJ1, C1orf74, ACAP3, YES1, HSF2BP, NARF, CCDC148,
ZFPL1, SAMD4B, H1-0, SLC25A15, CDT1, REX1BD, TUBGCP4, HDAC4, PIGL, HS3ST3B1, SRXN1, B3GALT6, C15orf61, CAD, PTBP1, SCN1B, TRAJ48, TRMT13, FKBP8, ALPK1, DDX21, EEF1G, IFT56, PPIA, FAN1,
TCF25, IGHV3-21, SLC27A5, AMOTL1, NFS1, NUDCD2, CHAMP1, DPP9, WDR31, ZNF787, TFPT, UHRF2, ARL6IP5, DNAJC11, FBXL5, PRR12, TPK1, RABEPK, RHBDL1, KTI12, TRMT11, ZNF721, APOL2, DNTTIP2, PDS5A,
WBP4, USP24, TNF, RPUSD4, PAICS, MAFG, IVL, ZFP91-CNTF, ABHD12, MKLN1, TRUB2, ERBIN, TTC7A, NOXA1, NR1H3, TM2D3, CCDC71L, CORO1B, GALNT7, TIGD6, DPY19L3, RHOBTB3, ZNF268, TRIM52, FANCA,
TRIM35, WDR70, GRK6, BCL9L, ZNF564, SUV39H2, ZFP36L2, MCL1, MYLIP, PMPCA, RIN1, E2F6, KMT2D, ZNF354A, BPTF, RPL6, GMPPA, NDUFB1, MRGBP, CTNNBIP1, DOK1, CMAS, CENPS, SETD1B, GSKIP,
UCHL5, RPL5, RPL8, FOXK2, RBM12B, RBM38, GHRL, VAPA, INKA1, USP46, TACSTD2, PHF19, GUF1, NAP1L1, ATAD2B, SGPL1, OVCA2, ZNF212, FAM187A, RNF214, EDC4, EIF1, CISD1, HDAC5, POLR3GL,
TEDC1, SEPSECS, POLR1F, RIC8A, CD36, TOMM20, MOSPD2, PRRT2, ZSCAN21, SPIRE2, ZNF746, MPC1, PARP2, ATP5MJ, GMEB2, BORCS8, COMMD2, ATF5, SLC33A2, RRAGC, BLTP3A, DERPC, EPC2, MBTPS2, PPP1CB,
CRTC2, SESN1, GAK, PLPPR3, RASGRP4, XPNPEP3, ELOB, AGPAT3, CSRNP1, FLOT1, ALOXE3, KIAA2013, HAT1, OSGEPL1, ZNF496, CYCS, U2AF2, SPAG4, NKAIN4, KIF5B, EXD3, TIMMDC1, FZD1, SLC25A51, TBC1D1,
UNKL, TM7SF2, DCAF8, GYS1, MIA3, CPSF6, ASH1L, VPS28, TRAJ34, CBLN3, NAA50, ZCCHC7, SLC35A3, FIS1, GPATCH2L, C16orf95, NCSTN, RPS3A, CINP, WDFY4, TBC1D15, SLC50A1, CISH, BMI1, DHX15,
DNAJA1, TLR6, ARID2, ATP6V1H, ACTR2, GTF2H1, NT5DC2, CORO2A, FANCB, LPAR2, VPS51, TYW3, NUP133, SMARCC2, PURB, CHCHD2, PABPN1, PEX11B, ATP6AP1L, WDR25, CISD3, CC2D1A, TBC1D8, CD80, GOT2,
SUPT3H, ATP13A4, DNASE2, MVD, MADCAM1, CCNO, MXD3, TMED2, SYT7, COA1, SLC25A28, LMBR1, DHFR, SIDT1, PGRMC1, ADAMTS14, HRAS, ATAD5, RBL1, KIAA1143, RFX3, FZD5, SPG11, TMEM248, TBCD,
YARS1, XTBD1, BACH2, PLEKHM3, SEPTIN2, TACO1, COX20, TRIM25, IL5RA, TRAF4, RNF170, TUBB4B, EME2, ZNF460, F2RL3, PCCA, TANGO2, PSPC1, PHB2, MAP1LC3B, MCCC2, VAMP8, PAQR4, ZMYND19, FCHO2,
GNPDA1, LACTB2, JARID2, ATP7A, HMSD, CTNNB1, PSMD3, PIK3R3, POLDIP2, DRC9, ARF3, PLGRKT, CHCHD1, ANKRD24, TAF3, FRAT2, FCHO1, ANKRD17, KLHL17, BMP2K, NDUFC1, TOR4A, SMIM30, OXLD1, TEC,
ZHX1-C8orf76, KXD1, DBNL, ZBTB34, NGRN, SLC15A4, INTS13, TEAD3, MBOAT1, CES2, KDM4D, YDJC, TBC1D19, FAM168B, KMT5B, RELA, PLA2G4B, SLC39A10, ACAT2, S100A11, PSMD13, SYP, NTAQ1, SYF2, BRWD3,
AGRN, FKBPL, ISY1, ZNF510, MAML2, LAMTOR2, YTHDF2, ACAD10, SDF4, REXO5, NOLC1, MDK, NCAPG2, GCLM, CIAO2B, CDC16, LPIN1, MELTF, HAUS2, GON7, BPGM, PCGF6, NPHP3, AP3S1, SNAPC2,
MSRB2, ERLEC1, GUCD1, AK6, TMEM175, TPM4, UPF3A, RAB5IF, C2CD5, PDF, SCAF11, PGGHG, CHD1, ANKRD36, CALM2, FAM220A, PCGF2, H4C1, LRR1, TRAJ10, USP53, BOD1L1, MCM10, ETV3, FANK1,
EARS2, SERF2, ID1, CCAR2, PTPRCAP, IQCN, MX2, VAMP2, WHAMM, CRADD, RTL10, CLTCL1, BFAR, CASS4, IRF4, SPDYC, NDUFV3, CANX, PJA2, TARS2, RAPGEF6, SEPTIN9, ELK1, DUSP10, P4HB,
PDIA4, ADRM1, SIX5, ICE2, GFER, CDK5RAP1, USP48, SEPTIN5, ID3, XRN1, ZNF646, PRXL2B, ARPC5, TCF12, SLC38A8, FBXO46, IGF2BP1, MRPL53, APEX2, NUFIP2, IFRD2, PTPRH, FAM184A, TRIP11, KIF16B,
DCP2, PSMD7, HNRNPH3, ADAM15, ZNF761, E2F4, TRAJ33, PAXIP1, PLEKHF2, HESX1, HJURP, EEF2, FBXO22, CSPP1, NTPCR, PCYT2, SYCP2L, NCR2, PARP4, MATR3, UBE2O, ACAP2, LRRC28, DCUN1D2, FBRS,
BCDIN3D, ECT2, CFAP221, KLHL11, PDLIM7, CLP1, PRKAA1, NDOR1, SLC24A1, GGCX, NDUFA7, RFFL, KLF6, CNOT6L, ZNRD2, EMSY, B4GALT7, TCP11L2, SMG6, ZFAND3, RPAP2, TUBGCP6, COPB2, CEP43, TRAPPC10,
ZMYND8, ZBTB4, USP39, SCG3, TAF11, TRAJ6, EEA1, GLYR1, ZNF696, CEP57, NDUFAB1, POLK, ARHGAP12, RPS17, AUNIP, TJP3, CWF19L1, SPRYD4, SMYD5, IL23A, HPF1, ZNF788P, EPN1, MEMO1, MRPS25,
TAMM41, RBM22, DUSP2, TRNT1, ADORA2A, C19orf47, SBNO1, SGTA, GATA2, ATP6V0C, SRD5A3, MAT2A, MMP24OS, CCDC18, ERO1B, CDK5R1, STK40, CCNL2, CYTIP, IPMK, KANSL2, MTMR14, PSPH, MC1R, PPP1R16B,
CDC50A, GLT8D2, LZTR1, KRABD2, NT5C2, ING1, TSNARE1, ZBED1, SOCS2, HIRA, STRADA, PITPNA, PPM1H, VPS26B, TDP1, UPP2, RAB1B, AASDH, RPL23, RBM18, ZNF789, RBM28, GNA11, PCIF1, RBM39,
EMC1, DRG2, TARDBP, MTMR12, RALGDS, CCAR1, AP4E1, SEC22B, SNRNP200, USP38, SFTA2, TRNAU1AP, WASHC3, CENPL, MRPL51, CCHCR1, CHMP1A, POC1B, ZFPM2, MTSS2, CIRBP, ARFIP2, TSHZ1, PDE12, SYNGAP1,
POGK, SUPT5H, PGBD5, ARHGAP21, HDIP1, MYO1G, RASA1, CGGBP1, PTPDC1, SPI1, CRK, COPG1, EIF3G, RC3H1, FARS2, TMPPE, IFT70B, ZBTB5, COQ4, SRCAP, RPL17, GMPR, TPMT, MMP15, CLEC16A,
LIMD1, POLD1, ASL, SIK3, IFNAR1, TNFSF14, ARPC4-TTLL3, PLEKHG5, POLR2H, WIZ, GTF2A2, USP9X, ASIC4, STMN3, ALAD, TSEN54, DYNC1LI2, TRAJ7, RANBP3, ZBTB6, FBXW8, KLHDC1, CLINT1, POLR3H, DTD1,
PRH1, CCT3, L2HGDH, HECTD4, MARCKSL1, CBFA2T2, METTL25, IER5, TMEM230, SCLT1, G3BP2, PARP1, MIER2, PCNT, LIN54, SLC7A6, XYLB, GUSB, PPP2R1A, NUDT4B, ULBP1, ZNF282, COPZ1, SNF8, POMT1,
RIPK2, NLE1, GRHPR, USP30, R3HDM2, KIF15, NUMBL, OSTF1, CYB5D1, KDF1, GSPT1, THAP2, SF3B6, SMAD2, ATP5F1E, ADRA2C, MYO1C, JMJD6, KMT2B, BAZ2A, EIF5A, PLK3, CLTC, C14orf93, UQCRQ,
RIBC1, PRIMPOL, UBE2G1, TAP2, HMGA1, SLC25A39, ST3GAL3, UBL5, DNAJB14, SUPT20H, GSK3B, TRAF6, FADS2, RBBP5, CFAP410, MED6, SDSL, KMT5C, PAX6, TLCD2, GART, ERMARD, ZNF207, ERF, TANC1,
ATF4, NKTR, CEP76, IQCB1, ENTPD4, MND1, TRAPPC4, ALG8, PTEN, TGOLN2, NBN, CTTNBP2, ZNF576, EDEM2, TMEM198, CCND2, FLNA, LRRC47, ZNF318, C19orf73, ELF2, CD53, RBSN, FBH1, NAT14,
VPS9D1, ASF1B, WT1, XPO6, GTF2H3, FLOT2, MRPL40, MYO9B, SF3B3, BACH1, NAB2, LIG3, HNRNPAB, SYVN1, IGF2BP3, PABPC1L, WDR44, PBRM1, TMEM165, TECR, SART3, GLIPR1, POLR3B, FOXN2, NR4A2,
MFF, PRPF38B, TLR10, SLC30A6, CEP350, BLM, BABAM1, IMPDH2, NUP62, MDH2, NFE2, HCFC1R1, DDX49, TMCO6, CCDC126, LGI4, LRBA, MED22, CYB5D2, RFC1, NUDT22, TNFRSF13B, TSSK3, FZD8, ATAT1,
FAM149B1, NAA35, TET1, CCL15, MRTFA, LSM11, UQCC4, RER1, APOM, PSMB2, PRSS27, ZMPSTE24, ALDH2, ITPRID2, RPS8, CCNL1, H2AC14, KLHL27, CHMP3, LHB, FANCD2, UFSP1, EMC3, IKBKB, N4BP2L1,
C2orf92, ZFP69B, PLD6, TTC4, INTS1, METTL23, HCFC2, HSP90AA1, MED17, SPINK4, GABPB1, MYB, AKIRIN2, RAB1A, GPBP1L1, ING2, KPNB1, AOPEP, PLA1A, PDE8A, TRPV3, ABCA3, CCNG2, ADI1, MRTFB,
RABGAP1L, RNMT, ACKR2, OMA1, SNX17, PTGR3, SDF2, TBPL1, ZNF84, ZNF839, ACP2, SEPTIN11, UBE2Z, ELF1, TRPC1, TMPO, RPS21, DPP8, CTBS, LYSMD2, ANTKMT, DROSHA, RPL13A, ARPC5L, CREG1,
GIGYF2, ADARB1, KIF13A, NAA38, PFDN4, SPAG7, F8, PCLAF, RGS9BP, MRPL36, EIF4G2, MECR, AAK1, RIT1, ACSL4, SLC25A11, NEU1, EIF2B5, SRRD, NBL1, CIC, RAD23A, FBXL13, DDX39B, ZC3H6,
BUD13, HIVEP3, BZW2, EPS8, HOMER2, DGCR6L, TCHP, SERAC1, ZNF605, WWOX, STOML2, CAPN7, NCBP2, MKRN1, HSPA9, SMAD3, ARHGAP45, ATP6V0A2, SAR1A, POFUT2, ELAVL3, ACTL8, MTX2, RPL14, TRAJ31,
SZRD1, DDAH2, ANKRD16, COXFA4, HSD11B1L, FUS, BSG, HAUS4, ATP5F1C, TBXAS1, TRIP4, AP5S1, CNOT11, NABP1, PTK2B, MRPL30, OXSM, PMPCB, PFN1, AAMDC, AIDA, ZNF148, PTPN4, ACTA2, POLM,
ZFAND1, ZNF320, RPL34, HNRNPUL1, INTS15, ALKBH7, RALA, MAML3, GXYLT1, SRFBP1, RPL36A, MAP2K5, SHOX2, TLR5, MDM4, ERMAP, CRABP2, PSME3, MTHFD2, HERC3, ZNF33A, FAM3C, COX16, ZDHHC8, ZNF321P,
SIPA1, HYCC2, TAOK3, ZNF850, BCL6, COQ3, ARL15, SEC24A, SLK, ALKBH4, SLC66A1, TRAJ53, ATP6V0D1, ATP6V1G2-DDX39B, CD79A, TMEM214, H1-4, EPB42, CCL3L1, PNRC1, RIOK1, TRIB1, PDSS2, EMP3, ACHE,
MORN1, TMEM9, SPACA6, BBS4, CEP83, CRBN, SLC9A8, RPS25, CCDC51, ZNF394, PPIL3, CEBPG, USP3, ACVR1, MDGA1, SGSM3, PYGB, PRRG2, NSL1, NCOA5, RAB7B, POU2F3, GNG5, SNX8, IGLV6-57,
CRLF3, CCR9, JAGN1, HLA-DPA1, THSD8, TIMM29, PLA2G4F, ZFYVE28, RHBDD3, GSK3A, PRKDC, RYR3, AP3B1, ITGAL, AMBRA1, SNAI1, RPL11, INIP, MED13, INO80B, NOC2L, DDIT4, IRF2, GIN1, POGLUT3,
PLEC, MAN1A1, SLC39A3, OBSCN-AS1, ARID5A, SAR1B, PMF1, PRKAG1, SH3BP5L, PRMT3, GIT2, IKZF3, PRAME, UQCRH, PIGBOS1, DNAH14, USP49, SLC9A1, CFAP298-TCP10L, DGCR2, COQ9, HTR5A, SLC29A1, ZC3HC1, NIPA2,
IRAG2, TOB1, MAPK1, SHLD2, FAM8A1, TSEN34, CETN3, SPG7, COCH, HOXC10, RAP1GDS1, SRSF2, ZKSCAN8, DCLRE1A, TNNT1, SIRT5, EFHC1, DDX5, UBE3C, VIM, MGRN1, CHPF, SWI5, TRIM39, PGAP1,
RSBN1L, TRAJ46, ID2, CSKMT, LYSMD4, TRAJ47, CCDC78, SRSF11, MRPS7, UBR2, CCDC141, ZNF580, LTV1, INTS7, PSMD11, NVL, PLEK, NDE1, DBT, SCAMP1, USPL1, PAK2, EXOC3L2, CLSPN, ISYNA1,
FERMT3, PSMA5, PLA2G15, AARS2, USO1, LRP12, CHTOP, MCM4, RPAP3, TMED1, PROS1, VTA1, PLBD2, FBXW7, TSEN15, SLC22A5, CCDC137, ETV5, PARL, ADIPOR2, NFKB1, KDSR, HNRNPA3, TIMM8B, H2BC26,
TTBK2, CETN2, UNC5B, CCDC106, ANAPC4, PCED1B, RPS14, ZNF544, PTPN23, KIFC1, SRP68, PKD1L2, RAP1B, CCNI, KAT2B, KIF22, TUBG1, ZFAT, KIF23, APOLD1, PPP1R9B, SPESP1, ZNF843, ABCD2, DNAJC19,
RABGGTB, ILK, JMJD8, CFP, GALM, CHCHD10, PEDS1, METTL15, TSGA10, MDP1, EXO1, MRPL58, FLYWCH1, ABHD14A-ACY1, RHOG, OXSR1, PDXP, MET, AP3S2, SNED1, PYCR2, BIRC6, C7orf25, PPP1R14B, NEK4,
PACS1, ANO8, TTLL4, ARRDC3, KRAS, LATS2, BMPR1A, ZNF324, LRRC59, ATP2B4, SLC31A1, C11orf21, BTBD10, VMP1, ARFRP1, IFT38, NUBP2, YPEL4, RAB10, ELF4, RARA, ORAI3, TRAPPC6B, CDK13, ZNF581,
TRIM41, YBEY, HPS4, IGF2R, FOXJ3, UNC79, TRIT1, TMEM156, DNAJC30, C11orf98, PLEKHG2, PSRC1, SETD2, USP8, CCDC82, IGHMBP2, PIK3C2B, GALNT5, CHCT1, GCLC, SH3BP1, IQCH, DECR2, ZCWPW1, SMIM12,
RCOR1, MED4, HMGB1, SRSF5, HSP90AB1, NUDT16L1, TAF1D, NOSIP, MSL2, SOX12, UPF2, LUC7L2, ZNF74, SLC60A2, FAF1, RAD21, ZFTA, ITPR1, LIN7C, DNLZ, ORAI1, PRR11, NAE1, KIFBP, FAM76A,
AGO3, ZNF326, FN3K, RANBP6, ZNF785, ZNF593, THRAP3, SMARCAD1, TUT4, ICAM5, MNX1, CTDNEP1, PIGO, STAT2, ZNF649, SH2B3, SLC45A4, CD300LG, MAD2L2, DPH6, TMEM200B, JCHAIN, APBB1IP, EIF2B1, HEY2,
POLR3C, TMEM87B, TDH, MCRIP1, TSC22D1, SPRED2, FOXD3, PTMA, JMJD4, ATP2A2, URGCP, YIPF2, ISCU, SOS2, ASAP1, ZNF780A, CIAO2A, OAZ1, ZNF747, LNPEP, SPPL2B, CBX6, CPSF2, CBARP, SUPT6H,
SEMA4C, BNIP1, DHCR24, PPP6C, MRPS33, ORMDL3, CHMP1B, SLC30A7, PPM1D, ATMIN, LAMTOR5, KCNH2, SGO1, VPS4A, ITGB7, ZCCHC24, CDH24, TRAPPC3, SETD3, SF3A3, LIMS1, ZNF343, ZCWPW2, NET1, UBXN2A,
SMCO4, CDK12, EEIG2, MYO19, NUDT18, SMG9, SNX4, LSM2, STMP1, CHKA, LMTK2, TM9SF3, TCF3, ELOVL6, BAG3, BLOC1S2, USP10, AFG2A, WDR55, COMTD1, ABCA7, ATF6, TRAJ54, PUSL1, CD86,
CXCR4, COA5, ARPC1B, AP5M1, ELP1, TMUB2, GAN, ZNF324B, ST13, KCTD10, KAT6A, CDK11A, KLHL22, FKBP15, NDC80, ZNF555, TDG, HYOU1, CENPU, NAMPT, ACYP2, EP400P1, PHF10, ADAMTSL5, PGBD2,
HOXB9, TRPM4, RPL4, ZBTB46, C8orf33, LRRC58, PARD6A, ABCF1, ADH5, SLC6A16, NBEAL2, ZFAND4, S1PR1, SNTB2, TBCC, SLAMF1, LMBRD2, UBA2, RHBDD1, ITGB5, C5orf24, POLR3G, EHMT2, DDB1, HGH1,
STAM, PLA2G4D, NOL6, COA6, ZNF367, FOXP4, SECISBP2L, PPP1R12C, SRSF9, ALDOA, CSTB, DCUN1D4, ZNF165, H2BC11, TNFAIP8, CXXC5, TCP1, SLC75A1, MAN2C1, TMA16, ISG20, ZSCAN30, SAMD11, SFPQ, NPB,
LARP4, ZNF410, ZDHHC12, IQGAP1, ACBD3, MLH1, DVL2, MPC2, RRM1, ZFYVE9, RRAS, KDM3B, ANKRD11, OFD1, FGFRL1, ZNF706, IL40, SEC13, TENT4B, METTL4, MRPL9, ZNF302, MRPS31, MMAB, MRPL21,
MZT2B, BARHL1, ARMH4, RNF168, DIPK2A, CHI3L2, COPS6, NSMF, DHRS3, SP140, BTBD1, REXO4, KBTBD2, HP1BP3, TAF8, TSFM, CBX3, GATD1, E4F1, ENO3, LRRIQ3, AREL1, C3orf38, NOP2, ZNF451
